# ZNF519 (zinc finger protein 519)

Organism: Homo sapiens
Source: ChEA3 tissue library, upper GI
Content: genes co-expressed with the factor in samples of this tissue

Co-expressed genes (300):
RP11-248C1.3, ATP6AP1L, FTCD, CTD-2186M15.1, FRG1JP, RP11-318K12.1, ZNF280D, TUBB8, UBA52P6, RP11-268I9.1, RPL34P17, RP5-1174J21.2, ANKRD7, UBA52P5, ZNF816, SLC71A3P, NPM1P5, RPL12P39, RP11-729L2.2, ABCC6P1, MYOM3, PTPN7, MIPEP, ASB4, RPL21P106,
RP11-124L9.2, ZNF267, CTD-2311M21.2, BDNF, RP11-428L21.2, GPAA1P1, USP49, ACOT11, EPS15P1, ZNF525, FAM153B, VMA12, KRT17P5, KRT17P4, IGSF5, SH3BP5, FRMPD2, KRTAP5-11, ZNF774, RPL39L, PDPR, TPTEP1, AC129778.2, RPS19P3, LRCH3,
ERVMER34-1, GNB5, TCF23, PIK3R6, DNM1P51, PGM5P2, SUZ12P1, ZNF230, IFNAR2, ZNF747, CCDC144BP, AP000347.4, VCAM1, MCF2L2, RP11-452J6.2, OR2A1, DMAC2L, RP11-434D12.1, SRGAP2C, PCDHB13, SEPTIN7P2, ALDH1L1, VDAC1P8, PAIP2, PRIMPOL,
SEPTIN14P19, LAT, RP11-1223D19.1, RNFT2, F2RL3, RP11-167N24.3, TAS2R4, RPL12P15, GYG2P1, ZNF154, RP11-710M11.1, KLRK1, RP3-461F17.3, CRIPAK, ZKSCAN3, RPAP2, RPL23AP23, CHFR, H2BC18, MGAT4C, AB019441.29, IQCC, GTF2IRD2B, RPS26P11, BMS1P4,
TMEM236, SIPA1L2, AP000347.2, CTD-2083E4.5, PLG, PAPLN, RP11-507K12.1, AC069154.4, CD72, SAA2, BTNL9, TMEM44, MYH8, KYNU, ZNRF2P2, PTGDS, EFR3B, MYG1, RPSAP36, NALCN, SLC35G3, FMO3, ACSM3, GUSBP3, HECW1,
L3MBTL1, SEC22B, HOOK3, RCN3, SLC5A10, CYSLTR1, TBC1D32, TMPRSS11BNL, RPA2, INPP5B, TBC1D15, ART4, KRT17P7, RP11-1070B7.1, PFN1P3, CASP8AP2, ASRGL1, ZNF283, TCF4, LRRC37A, HLA-L, MAP4K5, CATIP, AC073065.3, RP11-693N9.2,
ZNF788P, ZNF512, CTF1, CA5B, THTPA, CARD14, PRIM2, SYT12, OLA1P3, NPM1P50, RP11-15B17.2, SGK3, ZNF605, CELA2A, GLI1, MRPS31P5, ASTN2, MC1R, WTIP, PAPOLG, RP5-1000K24.2, SHISAL2A, ZNF583, TMEM45A, SMIM19,
TMEM209, FBXO15, ZNF891, CASP16P, ZNF714, SHISA9, RP4-614O4.11, FCRL3, AC108938.5, GOLGA8UP, ITGA11, GSTT4, ZNF442, BAZ2B, BPI, SLC35E3, UGT2B7, SRD5A1, AF011889.5, ABCB4, R3HDM2, ATP10D, TPTE2P2, RP11-330M2.4, RP11-497H16.7,
CATSPERG, RPL12P17, FAM228B, SSBP2, FOLH1B, PCSK6, ST6GALNAC6, ERVW-1, BEAN1, MYO18A, COMMD4, HMBOX1, AVIL, RP11-451G4.2, ABRAXAS1, ZNF773, NOPCHAP1, CCDC122, SNX29P2, TFPI, POTEC, AGO3, ADIPOQ, SCN9A, ZNF567,
CCDC169, NSUN3, INCA1, TMEM243, TDH, LILRA6, CTD-2510F5.6, GJA4, RPS6KB2, FAM111B, TAT, ZFRP1, CRISPLD1, XRCC2, INTU, MPV17, AC079248.1, CR848007.2, RPL5P7, RP5-867C24.1, THAP5P1, DCP1A, RP11-686G8.1, TOGARAM2, LRRC77P,
ANKRD36BP2, ZNF729, PPIE, RRN3P1, TRAPPC3L, CCDC90B, SPDYE4, GK, RP11-605P22.1, IYD, RP11-319C21.1, ZEB2, TMEM132B, BP-21264C1.1, C2orf92, GS1-309P15.4, GOLGA8R, SZT2, RP11-726G1.1, EPB41L4A, ZNF626, HTN1, HLA-J, MACROD2, SYNJ2BP-COX16,
GFOD3P, CCDC179, NEDD4, SLC44A3-AS1, FAM238A, ADH1A, CLEC2B, ZNF225, ERCC4, AC098826.5, KCNA5, IGHGP, GPR137C, ACSM5P1, CYP46A1, BMS1P7, ARMH4, RASGRP3, SYT14P1, CYP4A11, ACSM5, MAGEA10, THOC6, NPM1P27, GUCY2C
